# gamma-catenin binding

Organism: Homo sapiens
Source: Gene Ontology annotations
Aspect: molecular function
Evidence codes: IBA biological aspect of ancestor; IDA direct assay; IEA electronic annotation; IPI physical interaction

Binding to catenin complex gamma subunit.

Genes annotated directly (12):
- DSC3 (desmocollin 3): enables, IPI with JUP PMID:7983064
- PTPRK (protein tyrosine phosphatase receptor type K): enables, IPI with JUP PMID:8663237
- CTNNA1 (catenin alpha 1): enables, IPI with JUP PMID:7650039; IPI with JUP PMID:7890674
- APC2 (APC regulator of Wnt signaling pathway 2): enables, IBA
- DSG1 (desmoglein 1): enables, IPI with JUP PMID:7983064; IBA
- PTPRJ (protein tyrosine phosphatase receptor type J): enables, IPI with JUP PMID:12370829
- TCF7L2 (transcription factor 7 like 2): enables, IPI with JUP PMID:14661054
- CDH2 (cadherin 2): enables, IPI with JUP PMID:7650039
- LEF1 (lymphoid enhancer binding factor 1): enables, IPI with JUP PMID:14661054
- CDH1 (cadherin 1): enables, IPI with JUP PMID:1639850
- APC (APC regulator of Wnt signaling pathway): enables, IPI with JUP PMID:7890674; IBA
- PTPRT (protein tyrosine phosphatase receptor type T): enables, IDA PMID:16973135; IEA

Identifier: GO:0045295
Synonyms: plakoglobin binding
Parent terms: is a protein binding
